GO term: xenobiotic transmembrane transport
Species: Drosophila melanogaster
Database: Gene Ontology annotations
Description: The process in which a xenobiotic, a compound foreign to the organism exposed to it, is transported across a membrane. It may be synthesized by another organism (like ampicilin) or it can be a synthetic chemical.
Identifier: GO:0006855
Synonyms: drug membrane transport
Parent terms: is a xenobiotic transport; is a transmembrane transport
Aspect: biological process
Evidence codes: NAS non-traceable author statement

Genes annotated directly (1):
- Mdr49 (Multi drug resistance 49): involved in, NAS PMID:2072901
